Organism: Escherichia coli K-12
Source: Gene Ontology annotations
Aspect: molecular function
Evidence codes: IBA biological aspect of ancestor; IDA direct assay

Genes annotated directly (1):
- hinT (purine nucleoside phosphoramidase): enables, IDA PMID:15703176; IBA

GO term: adenosine 5'-monophosphoramidase activity
Catalysis of the reaction: adenosine 5'-monophosphoramidate + H2O = AMP + NH4+. Other substrates include AMP-morpholidate, AMP-N-alanine methyl ester and AMP-alpha-acetyl lysine methyl ester.
Identifier: GO:0043530
Synonyms: adenosine 5' monophosphoramidase activity; adenosine 5'-monophosphoramidate hydrolase activity
Parent terms: is a hydrolase activity, acting on carbon-nitrogen (but not peptide) bonds, in linear amides
